Organism: Homo sapiens
Source: Harmonizome dataset Reactome Pathways 2014
Set type: pathway

Genes (27):
TSC2, STRADA, PRKAG3, RPTOR, STRADB, EEF2K, RPS6KB1, PRKAG2, TSC1, MLST8, CAB39, RHEB, EIF4B, AKT2, PRKAB2, PRKAA2, EIF4G1, MTOR, STK11, EIF4EBP1, PRKAG1, RPS6, CAB39L, PPM1A, PRKAB1,
EIF4E, PRKAA1

Set: mTOR signalling
Link: http://www.reactome.org/PathwayBrowser/#/R-HSA-165159
